Disease: hyperphosphatemia
Species: Danio rerio
Database: Alliance of Genome Resources disease annotations
Description: A phosphorus metabolism disease characterized by hyperphosphatemia and abnormal deposits of phosphate and calcium in joints and soft tissues, results from abnormal phosphorus metabolism and has material basis in mutations in the FGF23, GALNT3 or KL gene.
Identifier: DOID:0050459
Synonyms: hyperphosphatemias
Parent terms: is a phosphorus metabolism disease
Child terms with annotated genes: hyperphosphatemic familial tumoral calcinosis (4)
Evidence codes: IEA electronic annotation

Associated genes (2):
- pth1a (parathyroid hormone 1a): implicated via orthology, IEA based on PTH (Hsa), Pth (Rno)
- pth1b (parathyroid hormone 1b): implicated via orthology, IEA based on PTH (Hsa), Pth (Rno)

Further genes annotated to more specific terms (4):
fgf23, galnt3, golgb1, kl
